# PMC10289641-medi-102-e34034-s001.pdf-0-RXRA RXRA

Organism: Homo sapiens
Source: Enrichr library Rummagene transcription factors
Set type: gene sets mined from supplementary tables of open-access papers
Resource: https://rummagene.com/

Genes (35):
SH2D1A, SLC7A8, SMAD2, SDHC, SESN1, SEMA3C, SDHD, SDHA, SLX1A, SDC4, SHQ1, SHPRH, SETD2, SHOC2, SLCO1B7, SESN3, SDHAF2, SLCO1B3, SH2B3, SLCO1B1, SLC28A3, SLC45A3, SLX4, SMAD3, SESN2,
RYBP, SLC34A2, SF3B1, SGK1, RYR2, RYR3, SCG5, SIPA1, SLX1B, SDHB

Study: PMC10289641
